# Cbp3p-Cbp6 complex

Organism: Schizosaccharomyces pombe
Source: Gene Ontology annotations
Aspect: cellular component
Evidence codes: IBA biological aspect of ancestor; IEA electronic annotation

A protein complex located at the mitochondrial ribosome tunnel exit that is involved in efficient translation and protein complex assembly.

Genes annotated directly (1):
- cbp6 (respiratory chain complex assembly protein Cbp6): part of, IEA; IBA

Identifier: GO:0061671
Parent terms: is a mitochondrial protein-containing complex
